RP11-90H3.1
Homo sapiens, miEAA, NPInter mature

microRNAs (9):
- hsa-miR-151a-3p
- hsa-miR-3167
- hsa-miR-365a-3p
- hsa-miR-532-3p
- hsa-miR-3139
- hsa-miR-365b-3p
- hsa-miR-485-3p
- hsa-miR-379-3p
- hsa-miR-3529-5p
